Organism: Homo sapiens
Source: Harmonizome dataset GO Biological Process Annotations
Set type: biological process
Association: gene-biological process associations from curated gene annotations
Measurement: association by literature curation

Genes (18):
ATP1A2 CACNA1C ANK2 CAMK2D FKBP1B HDAC4 PLN DMD CLIC2 ATP1B1 HRC SLC9A1 GSTM2 SLC8A1 RYR2 GSTO1 PRKACA CASQ2

Gene list: regulation of cardiac muscle contraction by calcium ion signaling
Any process that modulates the frequency, rate or extent of cardiac muscle contraction by changing the calcium ion signals that trigger contraction. (Gene Ontology, GO_0010882)
Link: http://amigo.geneontology.org/amigo/term/GO:0010882
